Phenotype: uroneural
Species: Danio rerio
Database: ZFIN single-gene phenotypes, by affected structure or process
Description: Neural arch that extends along the dorso-lateral surface of the last preural centra and/or ural centra and the notochord (Arratia & Schultze, 1992). An uroneural develops as a modification of the neural arch of an ural centrum (Patterson, 1968). The series of uroneurals may include from 7 to 1 elements that are numbered from rostral to caudal. An uroneural is a paired membrane bone.
Identifier: ZFA:0000602
Synonyms: uroneurals
Parent terms: is a neural arch; part of caudal fin skeleton
Aspect: zebrafish anatomy

Genes whose perturbation gives this phenotype (2):
- unm_tft72: (morphology) unm_tft72<tft72/tft72> (AB) ZDB-PUB-110119-23
- knz: (morphology) knz<tft78/+> (AB) ZDB-PUB-110119-23
